Organism: Xenopus tropicalis
Source: Gene Ontology annotations
Aspect: molecular function
Evidence codes: IBA biological aspect of ancestor; IEA electronic annotation

Genes annotated directly (1):
- lif (LIF, interleukin 6 family cytokine): enables, IEA; IBA

GO term: leukemia inhibitory factor receptor binding
Binding to an leukemia inhibitory factor receptor.
Identifier: GO:0005146
Parent terms: is a cytokine receptor binding
